Phenotype: embryonic/larval posterior Malpighian tubule
Species: Drosophila melanogaster
Database: FlyBase phenotype annotations (phenotypic class, or the anatomical structure affected)
Description: Malpighian tubule of the larva that lies in a posterior orientation (Wessing and Eichelberg, 1978).
Identifier: FBbt:00001897
Synonyms: larval posterior Malpighian tubule
Parent terms: is a embryonic/larval Malpighian tubule; is a posterior Malpighian tubule; is a posterior ectoderm derivative

Genes whose perturbation gives this phenotype (1):
- Kr (Kruppel): Kr<19> PMID:2565277; Kr<25> PMID:2565277
